Organism: Xenopus tropicalis
Source: Alliance of Genome Resources disease annotations
Evidence codes: IEA electronic annotation

Associated genes (1):
- fbxo38 (F-box protein 38): implicated via orthology, IEA based on FBXO38 (Hsa)

Disease: autosomal dominant distal hereditary motor neuronopathy 6
A distal hereditary motor neuropathy that has material basis in heterozygous mutation in the FBXO38 gene on 5q32.
Identifier: DOID:0111210
Synonyms: DHMN2D; DISTAL HEREDITARY MOTOR NEURONOPATHY 2D; distal hereditary motor neuronopathy, Harding type IID; distal hereditary motor neuronopathy type 2D; distal hereditary motor neuropathy, Harding type IID; distal hereditary motor neuropathy type IID
Parent terms: is a autosomal dominant distal hereditary motor neuronopathy
